Gene set: Height
Species: Homo sapiens
Database: Harmonizome dataset DisGeNET Gene-Phenotype Associations
Link: https://www.disgenet.org/browser/0/1/0/C0489786
Set type: phenotype
Association: gene-phenotype associations curated from genetic association studies
Measurement: genetic association by data aggregation from genome-wide association and other genetic association studies

Genes (230):
CLOCK, UGT1A8, PPP3R1, PASK, DRAM1, MFAP2, HHIP, LRRC37B, MTMR11, ZFAT, DCLK1, ATP13A2, IFT43, GDF5, EFEMP1, UGT1A4, ZNF462, DIS3L2, RAB26, STAT2, NGFR, IGF2BP3, C14orf39, EPB41L1, NUCB2,
CDC42EP3, LIN28A, ARSL, UQCC1, ANKS1A, KCNJ16, GHSR, ADAMTS17, SPATA33, PML, TGFB3, TET2, SULF1, POLR2A, MICA, ADGRD1, ILRUN, ETV6, IGF1, GCKR, FUBP3, MYT1, SMAD3, SAMD4A, CYP19A1,
ATP5MC2, POLG2, PIP4K2B, SLC38A9, GFPT2, DLEU7, PDE11A, MYO9B, PRKCZ, ANKRD13B, ZBTB20, TNXB, SEPTIN2, ZNF652, NFATC4, CD79B, LIN28B, DNM3, MICAL1, ZBTB24, SCMH1, COL11A1, CATSPER4, LTBP1, CPN1,
CTU2, PCSK5, PAPPA, CAMKMT, MYO9A, NPR3, SLIT3, SUCLG2, ZNF341, DTL, ADAMTSL3, ACBD4, H6PD, ZNF76, INSR, DOCK3, CCDC88A, FOLH1, PAPPA2, DNAJC27, GNA12, DIPK1A, SLC22A5, HMGA2, EIF2AK3,
DYM, PRKG2, SYN3, LOXL1, ANTXR1, IPPK, REST, H2BC7, PDE3A, TGFB2, RAD51B, L3MBTL3, UGT1A6, PLAG1, UGT1A10, ZNF142, TULP4, UGT1A7, WWC2, IGF1R, NHEJ1, MAP3K3, MAML2, FLI1, MYH7B,
DEF6, PSMC3, DCBLD1, DUSP23, ADAP2, TNRC6B, SMIM29, BCKDHB, MMP24OS, PTCH1, TEAD1, UGT1A3, FBXW11, PDE8A, DOT1L, ITPR3, FGFR4, ZNF367, UGT1A9, TSEN15, BAG1, PCCB, LTBP2, TMED10, COL27A1,
AMZ1, CS, PSMD12, SH3GL3, NPPC, PTPRJ, RYBP, ADAMTS10, CRADD, SERPINH1, JAZF1, NCAPG, IL11, METTL25, QSOX2, PIGF, KCNQ1, CENPO, SPTY2D1, ADGRG6, SLBP, NFIC, TTLL5, POU5F1, ELMO1,
MAT1A, ZBTB38, GRK5, TRIP11, EFR3B, FER, STRADA, MPHOSPH9, SLCO1C1, DYNC2I1, SLCO1B3, LCORL, GIT1, RSRC1, PPP2R2A, CEP63, PXMP4, SBNO1, FNDC3B, SUPT3H, MMP24, UGT1A1, NME2, CDK5RAP1, HLA-B,
TASOR, ESR1, VTA1, NUP153, CNOT4, COL24A1, RHOD, GHR, BCL2L2, CTSF, PROCR, ZMIZ1, ZNF638, ZNF678, KCNJ12, PRKCA, CDK6, NME1-NME2, SOCS2, ACAN, CCDC91, ZBTB7C, ATAD5, SMOX, UGT1A5,
PPARD, BCL2L2-PABPN1, ID4, CABLES1, RFT1
